# pyruvate dehydrogenase (acetyl-transferring) kinase activity

Organism: Mus musculus
Source: Gene Ontology annotations
Aspect: molecular function
Evidence codes: IBA biological aspect of ancestor; IEA electronic annotation; IMP mutant phenotype; ISO sequence orthology; ISS sequence or structural similarity

Catalysis of the reaction: ATP + L-seryl-[pyruvate dehydrogenase E1 alpha subunit] = ADP + H+ + O-phospho-L-seryl-[pyruvate dehydrogenase E1 alpha subunit].

Genes annotated directly (5):
- Pdk2 (pyruvate dehydrogenase kinase, isoenzyme 2): enables, IMP PMID:22360721; IEA; IBA; ISO
- Pdk1 (pyruvate dehydrogenase kinase, isoenzyme 1): enables, IEA; ISS; IBA; ISO
- Pdk3 (pyruvate dehydrogenase kinase, isoenzyme 3): enables, IEA; ISS; IBA; ISO
- Bckdk (branched chain ketoacid dehydrogenase kinase): enables, IBA
- Pdk4 (pyruvate dehydrogenase kinase, isoenzyme 4): enables, IEA; ISS; IBA; ISO

Identifier: GO:0004740
Parent terms: is a protein serine/threonine kinase activity
